Relations of Homo sapiens FARS2 in curated interaction databases, through Pathway Commons

FARS2 interacts with ADAMTSL4 (IntAct/BioGRID) [PMID 25416956]; AGTRAP (IntAct/BioGRID) [PMID 25416956, 32296183]; AJUBA (IntAct/BioGRID) [PMID 32296183]; AP1B1 (IntAct/BioGRID) [PMID 32296183]; APPL1 (IntAct/BioGRID) [PMID 25416956, 31515488, 32296183]; BACH2 (IntAct/BioGRID) [PMID 32296183]; BAG4 (IntAct/BioGRID) [PMID 32296183]; BANP (IntAct/BioGRID) [PMID 32296183]; BEX5 (IntAct/BioGRID) [PMID 32296183]; CALCOCO2 (IntAct/BioGRID) [PMID 25416956, 31515488, 32296183]; CBX6 (BioGRID) [PMID 33961781]; CBY2 (IntAct/BioGRID) [PMID 32296183]; CCDC140 (BioGRID) [PMID 33961781]; CCDC152 (IntAct/BioGRID) [PMID 32296183]; CCT6A (IntAct/BioGRID) [PMID 30021884]; CDCA4 (IntAct/BioGRID) [PMID 32296183]; CHCHD2 (BioGRID) [PMID 27499296]; CHST15 (IntAct/BioGRID) [PMID 26496610]; CMTM5 (IntAct/BioGRID) [PMID 25416956, 32296183]; CUL3 (IntAct/BioGRID) [PMID 21145461, 35563538]; CYSRT1 (IntAct/BioGRID) [PMID 32296183]; DGAT2L6 (IntAct/BioGRID) [PMID 32296183]; DNM1 (HPRD) [PMID 16169070]; DPH2 (IntAct/BioGRID) [PMID 32296183]; DVL3 (IntAct/BioGRID) [PMID 32296183].
FARS2 interacts with ENO1 (BioGRID) [PMID 22658674]; FAHD1 (BioGRID) [PMID 33961781]; FGF13 (BioGRID) [PMID 33961781]; FHL5 (IntAct/BioGRID) [PMID 32296183]; FKBP7 (IntAct/BioGRID) [PMID 32296183]; FSD2 (IntAct/BioGRID) [PMID 32296183]; G3BP2 (IntAct/BioGRID) [PMID 19615732]; GAMT (IntAct/BioGRID) [PMID 26186194, 28514442, 33961781]; GLI4 (BioGRID) [PMID 33961781]; GRB10 (IntAct/BioGRID) [PMID 32296183]; H1-1 (IntAct/BioGRID) [PMID 26186194, 28514442, 33961781]; H1-2 (BioGRID) [PMID 33961781]; H1-3 (BioGRID) [PMID 33961781]; H1-4 (IntAct/BioGRID) [PMID 28514442, 33961781]; H1-5 (BioGRID) [PMID 33961781]; H1-6 (IntAct/BioGRID) [PMID 28514442, 33961781]; H1-7 (BioGRID) [PMID 33961781]; H2AC11 (BioGRID) [PMID 33961781]; H2AC13 (BioGRID) [PMID 33961781]; H2AC15 (BioGRID) [PMID 33961781]; H2AC16 (BioGRID) [PMID 33961781]; H2AC17 (BioGRID) [PMID 33961781]; HIF1AN (HPRD) [PMID 16189514]; HIGD1C (IntAct/BioGRID) [PMID 32296183]; HMBOX1 (IntAct/BioGRID) [PMID 25416956].
FARS2 interacts with HNRNPA1 (IntAct/BioGRID) [PMID 26186194, 28514442, 33961781]; HOMEZ (BioGRID) [PMID 32296183]; HSCB (IntAct/BioGRID) [PMID 28380382]; IKZF3 (IntAct/BioGRID) [PMID 25416956, 32296183]; ISG15 (BioGRID) [PMID 16009940]; ISY1 (IntAct/BioGRID) [PMID 32296183]; KCNF1 (IntAct/BioGRID) [PMID 32296183]; KCTD17 (IntAct/BioGRID) [PMID 32296183]; KRT13 (IntAct/BioGRID) [PMID 25416956]; KRT31 (IntAct/BioGRID) [PMID 25416956]; KRT34 (IntAct/BioGRID) [PMID 32296183]; KRT40 (IntAct/BioGRID) [PMID 25416956, 32296183]; KRTAP1-1 (IntAct/BioGRID) [PMID 32296183]; KRTAP10-3 (BioGRID) [PMID 25416956]; KRTAP10-5 (IntAct/BioGRID) [PMID 25416956]; KRTAP10-7 (IntAct/BioGRID) [PMID 25416956, 32296183]; KRTAP10-8 (IntAct/BioGRID) [PMID 32296183]; KRTAP10-9 (IntAct/BioGRID) [PMID 25416956, 32296183]; KRTAP3-3 (IntAct/BioGRID) [PMID 32296183]; LIN28A (BioGRID) [PMID 33961781]; LLPH (BioGRID) [PMID 33961781]; MAN1C1 (IntAct/BioGRID) [PMID 32296183]; MARK3 (HPRD) [PMID 16169070]; MDFI (IntAct/BioGRID) [PMID 32296183]; MESD (IntAct/BioGRID) [PMID 32296183].
FARS2 interacts with MID2 (IntAct/BioGRID) [PMID 25416956, 32296183]; MKRN3 (IntAct/BioGRID) [PMID 25416956]; MORN3 (IntAct/BioGRID) [PMID 32296183]; MRPL18 (BioGRID) [PMID 33961781]; MRPL38 (IntAct/BioGRID) [PMID 28514442, 33961781]; MRPL58 (IntAct/BioGRID) [PMID 20186120]; MTUS2 (IntAct) [PMID 30886144]; MYCN (BioGRID) [PMID 35013218]; NDUFV3 (BioGRID) [PMID 33961781]; NEDD1 (IntAct/BioGRID) [PMID 26496610]; NEIL1 (BioGRID) [PMID 33961781]; NFKBID (IntAct/BioGRID) [PMID 32296183]; NOTCH2NLA (IntAct/BioGRID) [PMID 25416956]; NPPB (BioGRID) [PMID 33961781]; NUDT3 (HPRD) [PMID 16169070]; NXF1 (BioGRID) [PMID 22658674]; OASL (BioGRID) [PMID 33961781]; PCSK5 (IntAct/BioGRID) [PMID 32296183]; PHB1 (BioGRID) [PMID 27025967]; PLEKHA4 (BioGRID) [PMID 31091453]; PPP1R16B (IntAct/BioGRID) [PMID 32296183]; PRKN (BioGRID) [PMID 35256949]; PRR3 (BioGRID) [PMID 33961781]; RC3H2 (BioGRID) [PMID 35831314]; RCBTB2 (IntAct/BioGRID) [PMID 25416956, 32296183].
FARS2 interacts with RIMBP3 (IntAct) [PMID 32296183]; RIMBP3C (BioGRID) [PMID 32296183]; RPL19 (BioGRID) [PMID 33961781]; RPL26 (BioGRID) [PMID 33961781]; RPL31 (BioGRID) [PMID 33961781]; RPS10 (BioGRID) [PMID 33961781]; RPS16 (BioGRID) [PMID 33961781]; RPS19 (BioGRID) [PMID 33961781]; RPS2 (BioGRID) [PMID 33961781]; RPS3 (BioGRID) [PMID 33961781]; RPS6 (BioGRID) [PMID 33961781]; RRS1 (BioGRID) [PMID 33961781]; SHMT2 (BioGRID) [PMID 22658674]; SPRY1 (IntAct/BioGRID) [PMID 32296183]; STAT5A (IntAct/BioGRID) [PMID 26496610]; STK38L (BioGRID) [PMID 35831314]; STX11 (IntAct/BioGRID) [PMID 25416956]; SURF6 (BioGRID) [PMID 33961781]; SYP (IntAct/BioGRID) [PMID 32296183]; TADA2A (IntAct/BioGRID) [PMID 25416956]; TEPSIN (IntAct/BioGRID) [PMID 32296183]; TFCP2 (IntAct/BioGRID) [PMID 25416956]; TOMM40 (IntAct/BioGRID) [PMID 26496610]; TPM2 (IntAct/BioGRID) [PMID 32296183]; TRAF2 (IntAct/BioGRID) [PMID 32296183].
FARS2 interacts with TRIM27 (IntAct/BioGRID) [PMID 25416956]; TRIM54 (IntAct/BioGRID) [PMID 25416956]; TRIM67 (BioGRID) [PMID 36215168]; TRIP13 (HPRD) [PMID 16189514]; TRIP6 (IntAct/BioGRID) [PMID 32296183]; USP45 (IntAct/BioGRID) [PMID 19615732]; UTP23 (BioGRID) [PMID 33961781]; WDR46 (BioGRID) [PMID 33961781]; YBX1 (IntAct/BioGRID) [PMID 23986595, 33961781]; YBX2 (BioGRID) [PMID 33961781]; YIF1A (IntAct/BioGRID) [PMID 32296183]; ZC3H3 (BioGRID) [PMID 26186194]; ZCRB1 (IntAct/BioGRID) [PMID 28514442, 33961781]; ZKSCAN8 (BioGRID) [PMID 33961781]; ZNF346 (BioGRID) [PMID 33961781]; ZNF438 (IntAct/BioGRID) [PMID 32296183]; ZNF490 (BioGRID) [PMID 33961781]; ZNF500 (IntAct/BioGRID) [PMID 32296183]; ZNF526 (IntAct/BioGRID) [PMID 32296183]; ZNF655 (IntAct/BioGRID) [PMID 32296183]; ZRANB1 (IntAct/BioGRID) [PMID 32296183, 35944360].